Compound: Pazopanib
Species: Homo sapiens
Database: DSigDB
Evidence: kinase inhibitor profiling, FDA panel

Targets (49):
- ABL1 (ABL proto-oncogene 1, non-receptor tyrosine kinase): Kd 650.0 nM; Kd 560.0 nM; Kd 380.0 nM; Kd 530.0 nM
- AURKC (aurora kinase C): Kd 750.0 nM
- BMPR1B (bone morphogenetic protein receptor type 1B): Kd 1000.0 nM
- BRAF (B-Raf proto-oncogene, serine/threonine kinase): Kd 730.0 nM; Kd 430.0 nM
- CSF1R (colony stimulating factor 1 receptor): Kd 7.9 nM; 10.97% of control activity at 0.5uM
- DDR1 (discoidin domain receptor tyrosine kinase 1): Kd 57.0 nM
- DDR2 (discoidin domain receptor tyrosine kinase 2): Kd 98.0 nM
- EPHB6 (EPH receptor B6): Kd 81.0 nM
- FGFR1 (fibroblast growth factor receptor 1): Kd 990.0 nM
- FGFR2 (fibroblast growth factor receptor 2): Kd 210.0 nM
- FGFR3 (fibroblast growth factor receptor 3): Kd 740.0 nM; Kd 620.0 nM
- FLT1 (fms related receptor tyrosine kinase 1): Kd 14.0 nM
- FLT3 (fms related receptor tyrosine kinase 3): Kd 740.0 nM; Kd 810.0 nM
- FLT4 (fms related receptor tyrosine kinase 4): Kd 27.0 nM
- FRK (fyn related Src family tyrosine kinase): Kd 750.0 nM
- GAK (cyclin G associated kinase): Kd 200.0 nM
- IRAK3 (interleukin 1 receptor associated kinase 3): Kd 800.0 nM
- KDR (kinase insert domain receptor): Kd 14.0 nM; Ki 3.16228 nM
- KIT (KIT proto-oncogene, receptor tyrosine kinase): Kd 30.0 nM; Kd 2.8 nM; Kd 6.5 nM; Kd 2.3 nM
- LIMK1 (LIM domain kinase 1): Kd 720.0 nM
- LIMK2 (LIM domain kinase 2): Kd 390.0 nM
- MAP2K4 (mitogen-activated protein kinase kinase 4): Kd 590.0 nM
- MAP2K5 (mitogen-activated protein kinase kinase 5): Kd 480.0 nM
- MAP3K11 (mitogen-activated protein kinase kinase kinase 11): Kd 740.0 nM
- MAP3K19 (mitogen-activated protein kinase kinase kinase 19): Kd 940.0 nM
- MAP3K2 (mitogen-activated protein kinase kinase kinase 2): Kd 290.0 nM
- MAP3K9 (mitogen-activated protein kinase kinase kinase 9): Kd 290.0 nM; 10.56% of control activity at 0.5uM
- MAP4K1 (mitogen-activated protein kinase kinase kinase kinase 1): Kd 750.0 nM
- NEK2 (NIMA related kinase 2): Kd 980.0 nM
- PDGFRA (platelet derived growth factor receptor alpha): Kd 4.9 nM; 13.94% of control activity at 0.5uM
- PDGFRB (platelet derived growth factor receptor beta): Kd 2.0 nM; Ki 3.98107 nM
- PI4KB (phosphatidylinositol 4-kinase beta): Kd 960.0 nM
- PIP4K2C (phosphatidylinositol-5-phosphate 4-kinase type 2 gamma): Kd 280.0 nM
- PLK4 (polo like kinase 4): Kd 290.0 nM
- RAF1 (Raf-1 proto-oncogene, serine/threonine kinase): Kd 900.0 nM; 9.43% of control activity at 0.5uM
- RET (ret proto-oncogene): Kd 270.0 nM; Kd 310.0 nM
- RIOK2 (RIO kinase 2): Kd 610.0 nM
- RIPK1 (receptor interacting serine/threonine kinase 1): Kd 260.0 nM
- RIPK2 (receptor interacting serine/threonine kinase 2): Kd 580.0 nM
- ROS1 (ROS proto-oncogene 1, receptor tyrosine kinase): Kd 920.0 nM
- SLK (STE20 like kinase): Kd 240.0 nM
- STK10 (serine/threonine kinase 10): Kd 84.0 nM
- STK16 (serine/threonine kinase 16): Kd 360.0 nM
- STK36 (serine/threonine kinase 36): Kd 470.0 nM
- TAOK1 (TAO kinase 1): Kd 240.0 nM
- TAOK3 (TAO kinase 3): Kd 45.0 nM
- TIE1 (tyrosine kinase with immunoglobulin like and EGF like domains 1): Kd 700.0 nM
- TNIK (TRAF2 and NCK interacting kinase): Kd 310.0 nM
- TTK (TTK protein kinase): Kd 150.0 nM
